Organism: Homo sapiens
Source: Harmonizome dataset PFOCR Pathway Figure Associations 2024
Set type: pathway
Association: protein-pathway associations extracted from figures in published literature
Measurement: association by literature curation

Genes (13):
AIFM2, ATM, ATR, BAX, BID, CASP3, CASP9, CDK2, COP1, MDM2, MTOR, PERP, PTEN

Gene list: PMC10242764__F7
Molecular Mechanisms of Notopterygii rhizoma Et Radix for Treating Arrhythmia Based on Network Pharmacology (Pathway Figure Optical Character Recognition, )
Study: PMC10242764
Link: https://pfocr.wikipathways.org/figures/PMC10242764__F7.html
